cholesterol transport
Mus musculus, Gene Ontology annotations

The directed movement of cholesterol, cholest-5-en-3-beta-ol, into, out of or within a cell, or between cells, by means of some agent such as a transporter or pore.

Identifier: GO:0030301
Parent terms: is a sterol transport
Child terms with annotated genes: cholesterol transport involved in cholesterol storage (1); intracellular cholesterol transport (32); cholesterol efflux (36); reverse cholesterol transport (16); cholesterol import (8)
Aspect: biological process
Evidence codes: IBA biological aspect of ancestor; IDA direct assay; IEA electronic annotation; IMP mutant phenotype; ISO sequence orthology; ISS sequence or structural similarity

Genes annotated directly (25):
- Abca1 (ATP-binding cassette, sub-family A member 1): involved in, ISO; IEA
- Abca8a (ATP-binding cassette, sub-family A member 8a): involved in, ISS; ISO
- Abca8b (ATP-binding cassette, sub-family A member 8b): involved in, ISS; ISO
- Abcg1 (ATP binding cassette subfamily G member 1): acts upstream of or within, IDA PMID:15319426
- Apoa1 (apolipoprotein A-I): acts upstream of or within, IDA PMID:9300780; IMP PMID:9507992; IMP PMID:9684752; ISO PMID:10559507 | involved in, ISO; IEA
- Apoa2 (apolipoprotein A-II): involved in, IBA; ISO
- Apob (apolipoprotein B): acts upstream of or within, IMP PMID:7593600 | involved in, IBA; IEA; ISO
- Arv1 (ARV1 homolog, fatty acid homeostasis modulator): acts upstream of or within, ISO PMID:20663892
- Cd36 (CD36 molecule): involved in, IMP PMID:12376530
- Cftr (CF transmembrane conductance regulator): acts upstream of or within, IMP PMID:17085523
- Lcat (lecithin cholesterol acyltransferase): acts upstream of or within, ISO PMID:10559507
- Ldlr (low density lipoprotein receptor): acts upstream of or within, IMP (occurs in macrophage; occurs in femur) PMID:17148552 | involved in, IEA; ISO
- Lipa (lipase A, lysosomal acid type): acts upstream of or within, IMP PMID:29599133
- Lipc (lipase C, hepatic type): acts upstream of or within, IMP PMID:8798380
- Msr1 (macrophage scavenger receptor 1): involved in, IMP PMID:12376530
- Npc1 (NPC intracellular cholesterol transporter 1): acts upstream of or within, IMP PMID:21697390 | involved in, ISS; IEA; ISO
- Npc1l1 (NPC1 like intracellular cholesterol transporter 1): involved in, IMP PMID:14976318; IEA; ISO
- Npc2 (NPC intracellular cholesterol transporter 2): involved in, IMP PMID:21315718; IEA; ISO; ISS PMID:17018531
- Osbpl2 (oxysterol binding protein-like 2): involved in, IEA; ISO
- Scarb1 (scavenger receptor class B, member 1): acts upstream of or within, IMP PMID:10559220; IDA PMID:14729860; IDA PMID:8753864
- Stard3 (StAR related lipid transfer domain containing 3): involved in, ISS; IBA; IEA; ISO
- Stard3nl (STARD3 N-terminal like): involved in, IBA
- Vapa (vesicle-associated membrane protein, associated protein A): involved in, IEA; ISO
- Vapb (vesicle-associated membrane protein, associated protein B and C): involved in, ISO
- Vps4b (vacuolar protein sorting 4B): acts upstream of or within, IMP PMID:10637304

Shown not to apply (1):
- Gpihbp1 (GPI-anchored HDL-binding protein 1): acts upstream of or within, IDA PMID:12496272

Further genes annotated to more specific terms (56):
- Relch (RAB11 binding and LisH domain, coiled-coil and HEAT repeat containing)
- Apoe (apolipoprotein E)
- Hnf1a (HNF1 homeobox A)
- Soat2 (sterol O-acyltransferase 2)
- Cav1 (caveolin 1, caveolae protein)
- Vps52 (VPS52 GARP complex subunit)
- Vps54 (VPS54 GARP complex subunit)
- Vps51 (VPS51 GARP complex subunit)
- Tsku (tsukushi, small leucine rich proteoglycan)
- Osbpl1a (oxysterol binding protein-like 1A)
- Vps4a (vacuolar protein sorting 4A)
- Apoc3 (apolipoprotein C-III)
- Rab7 (RAB7, member RAS oncogene family)
- Vps53 (VPS53 GARP complex subunit)
- Smpd1 (sphingomyelin phosphodiesterase 1, acid lysosomal)
- Snord60 (small nucleolar RNA, C/D box 60)
- Pip4k2a (phosphatidylinositol-5-phosphate 4-kinase, type II, alpha)
- Arl8b (ADP-ribosylation factor-like 8B)
- Serac1 (serine active site containing 1)
- Abcg8 (ATP binding cassette subfamily G member 8)
- Fabp1 (fatty acid binding protein 1, liver)
- Apoa5 (apolipoprotein A-V)
- Star (steroidogenic acute regulatory protein)
- Stx12 (syntaxin 12)
- Tspo2 (translocator protein 2)
- Scp2 (sterol carrier protein 2, liver)
- Lrp6 (low density lipoprotein receptor-related protein 6)
- Ldlrap1 (low density lipoprotein receptor adaptor protein 1)
- Apoc2 (apolipoprotein C2)
- Stard4 (StAR related lipid transfer domain containing 4)
- Ces1a (carboxylesterase 1A)
- Abca5 (ATP-binding cassette, sub-family A member 5)
- Apoa4 (apolipoprotein A-IV)
- Comt (catechol-O-methyltransferase)
- Syt7 (synaptotagmin VII)
- Apom (apolipoprotein M)
- Abcg4 (ATP binding cassette subfamily G member 4)
- Soat1 (sterol O-acyltransferase 1)
- Abcg5 (ATP binding cassette subfamily G member 5)
- Lipg (lipase G, endothelial type)
- Tpcn2 (two pore segment channel 2)
- Gramd1c (GRAM domain containing 1C)
- Ces1e (carboxylesterase 1E)
- Abca7 (ATP-binding cassette, sub-family A member 7)
- Ces1g (carboxylesterase 1G)
- Spg11 (SPG11, spatacsin vesicle trafficking associated)
- Ces1f (carboxylesterase 1F)
- Apof (apolipoprotein F)
- Gramd1a (GRAM domain containing 1A)
- Stard5 (StAR related lipid transfer domain containing 5)
- Dctn1 (dynactin 1)
- Osbp (oxysterol binding protein)
- Gramd1b (GRAM domain containing 1B)
- Apoc1 (apolipoprotein C-I)
- Rilp (Rab interacting lysosomal protein)
- Card6 (caspase recruitment domain family, member 6)
